Organism: Homo sapiens
Source: Enrichr library Rare Diseases AutoRIF ARCHS4 Predictions
Set type: genes associated with a disease
Resource: https://amp.pharm.mssm.edu/geneshot/

Genes (200):
ABCC1, ABCD1, ACP5, ACSL1, ADORA2A, AMPD3, ANAPC2, AP5B1, APH1A, ARAP1, ARHGAP31, ARHGEF11, ARHGEF2, B4GALT5, BCL3, C1QA, C1QC, C3AR1, CAPG, CASP5, CCR1, CCR5, CCRL2, CD14, CD163,
CD274, CD4, CD40, CD68, CEBPB, CH507-9B2.1, CHMP4B, CHST11, CLCN7, CMTR1, CREG1, CSF1R, CTSB, CTSD, CTSH, CTSS, CTSZ, CXCL16, CXCL3, CYBB, CYTH1, DHX58, DNM2, DOT1L, EFHD2,
EHBP1L1, EHD1, ELF4, ELL, EMILIN2, EPOP, FBRS, FCGRT, FLVCR2, FOSL2, FTL, FURIN, GAA, GAK, GBP2, GM2A, GNAI2, GPR84, GRAMD1A, GRINA, GRN, HCK, HELZ2, ICAM1, IER3,
IFI30, IFNGR2, IGF2R, IL10RA, IL1RN, IL27, IRAK2, IRF5, ISY1-RAB43, ITGAX, KHNYN, KLF13, LAMP1, LAP3, LAPTM5, LGALS9, LHFPL2, LILRB1, LILRB2, LILRB3, LILRB4, LITAF, LYN, MAN2B1, MAPKAPK2,
METRNL, MGAT1, MINK1, MMP19, MMP9, MOB3C, MOGS, MSC, MYO9B, N4BP1, NCF2, NFKB1, NFKB2, NFKBIE, NINJ1, NOD2, NPL, NUCB1, OGFR, OSCAR, PACSIN2, PARP10, PARP12, PFKFB3, PIK3AP1,
PIK3R5, PILRA, PIM3, PLAUR, PLEKHM2, PLEKHO1, PLEKHO2, PNPLA6, PPP1R18, PRKCD, PSAP, PTPN1, RAB20, RAB35, RAB5C, RAB7B, RAPGEF1, RELB, RIPK1, RNF19B, RPS6KA1, SBNO2, SDF4, SEPTIN9, SH3BP1,
SIGLEC1, SIGLEC9, SIRPA, SLAMF7, SLC15A3, SLC2A6, SLC43A2, SOCS3, SOD2, SPHK1, SPI1, SPSB1, SQOR, SRC, STAB1, STAT5A, STK40, STX11, SUPT6H, TAP1, TBC1D2B, TCIRG1, TEP1, TGOLN2, TICAM1,
TLN1, TLR2, TMBIM1, TMEM127, TMEM63B, TNFAIP2, TNFRSF14, TNFRSF1B, TNIP1, TOM1, TPCN1, TPP1, TRAF1, TRAPPC10, TRIM25, TYMP, UNC93B1, UPF1, USF2, USP12, VASP, WDR81, ZC3H12A, ZDHHC5, ZNF710

Gene list: Alexander disease
